positive regulation of proteoglycan biosynthetic process (GO:1902730)
Mus musculus, miEAA, GO Annotations indirect mature

microRNAs (3):
- mmu-miR-3076-3p
- mmu-miR-324-5p
- mmu-miR-3470b
